# triglyceride-rich lipoprotein particle clearance

Organism: Canis lupus familiaris
Source: Gene Ontology annotations
Aspect: biological process
Evidence codes: IEA electronic annotation; ISS sequence or structural similarity

The process in which a triglyceride-rich lipoprotein particle is removed from the blood via receptor-mediated endocytosis and its constituent parts degraded.

Genes annotated directly (1):
- APOE (apolipoprotein E): involved in, ISS; IEA

Further genes annotated to more specific terms (1):
- APOC2 (apolipoprotein C2)

Identifier: GO:0071830
Parent terms: is a plasma lipoprotein particle clearance
Child terms with annotated genes: chylomicron remnant clearance (2); intermediate-density lipoprotein particle clearance (1)
